# GOBP_POSITIVE_REGULATION_OF_B_CELL_MEDIATED_IMMUNITY

Organism: Mus musculus
Source: MSigDB 2026.2.Mm, GO biological process

positive regulation of B cell mediated immunity

Members (54):
- Tgfb1 (transforming growth factor, beta 1)
- Gm42742
- Ptprc (protein tyrosine phosphatase receptor type C)
- Ifng (interferon gamma)
- Tbx21 (T-box 21)
- Ighg2b (immunoglobulin heavy constant gamma 2B)
- Hpx (hemopexin)
- Tfrc (transferrin receptor)
- Exosc3 (exosome component 3)
- Kmt5c (lysine methyltransferase 5C)
- Kmt5b (lysine methyltransferase 5B)
- Ighg1 (immunoglobulin heavy constant gamma 1 (G1m marker))
- Clcf1 (cardiotrophin-like cytokine factor 1)
- Tnfsf13 (tumor necrosis factor (ligand) superfamily, member 13)
- Gimap5 (GTPase, IMAP family member 5)
- Ighg2c (immunoglobulin heavy constant gamma 2C)
- Msh2 (mutS homolog 2)
- Trem2 (triggering receptor expressed on myeloid cells 2)
- Lta (lymphotoxin A)
- Shld1 (shieldin complex subunit 1)
- Il4 (interleukin 4)
- Fcgr1 (Fc receptor, IgG, high affinity I)
- Gimap3 (GTPase, IMAP family member 3)
- Cd226 (CD226 antigen)
- Trp53bp1 (transformation related protein 53 binding protein 1)
- Cd28 (CD28 antigen)
- Cd40 (CD40 antigen)
- Nod2 (nucleotide-binding oligomerization domain containing 2)
- Pms2 (PMS1 homolog2, mismatch repair system component)
- Mlh1 (mutL homolog 1)
- Exosc6 (exosome component 6)
- Tnf (tumor necrosis factor)
- Rif1 (replication timing regulatory factor 1)
- Ighe (Immunoglobulin heavy constant epsilon)
- C3 (complement component 3)
- Mad2l2 (MAD2 mitotic arrest deficient-like 2)
- Stat6 (signal transducer and activator of transcription 6)
- Shld2 (shieldin complex subunit 2)
- Tnfsf4 (tumor necrosis factor (ligand) superfamily, member 4)
- Atad5 (ATPase family, AAA domain containing 5)
- Btk (Bruton agammaglobulinemia tyrosine kinase)
- Fcer2a (Fc receptor, IgE, low affinity II, alpha polypeptide)
- Il2 (interleukin 2)
- Hmces (5-hydroxymethylcytosine (hmC) binding, ES cell specific)
- Fcer1g (Fc receptor, IgE, high affinity I, gamma polypeptide)
- Fcgr3 (Fc receptor, IgG, low affinity III)
- Shld3 (shieldin complex subunit 3)
- Nectin2 (nectin cell adhesion molecule 2)
- Ighg3 (Immunoglobulin heavy constant gamma 3)
- Nsd2 (nuclear receptor binding SET domain protein 2)
- 6030468B19Rik (RIKEN cDNA 6030468B19 gene)
- Xcl1 (chemokine (C motif) ligand 1)
- Paxip1 (PAX interacting (with transcription-activation domain) protein 1)
- Fcer1a (Fc receptor, IgE, high affinity I, alpha polypeptide)

Exact source: GO:0002714
